Sistrurus miliarius streckeri: curated Gene Ontology annotations
Source: UniProt-GOA
Evidence codes: EXP inferred from experiment

extracellular region (cellular component, GO:0005576)
- Q6EER6 (Basic phospholipase A2 Sms-N6): located in, EXP PMID:15032748
